leukocyte proliferation
Macaca mulatta, Gene Ontology annotations

The expansion of a leukocyte population by cell division.

Identifier: GO:0070661
Parent terms: is a cell population proliferation
Child terms with annotated genes: mononuclear cell proliferation (23); macrophage proliferation (6)
Aspect: biological process
Evidence codes: IEA electronic annotation; ISS sequence or structural similarity

Genes annotated directly (2):
- BAP1 (BRCA1 associated deubiquitinase 1): involved in, IEA
- F2RL1 (F2R like trypsin receptor 1): involved in, IEA; ISS

Further genes annotated to more specific terms (29):
CD180 CD19 CD209 CD40LG CD70 CD79A CLU CR2 CSF1 CSF1R CTPS1 CX3CL1 ELF4 EMP2 GAPT GJA1 HELLS IL33 LILRB1 LMBR1L LOC697527 MSN NXPE3 PCYT1A PTPRC
RASGRP1 TNFSF18 TREM2 VAV1
